Disease: congenital disorder of glycosylation Iq
Species: Homo sapiens
Database: Alliance of Genome Resources disease annotations
Description: A congenital disorder of glycosylation I that is characterized by a highly variable phenotype typically presenting with severe visual impairment, variable ocular anomalies (such as optic nerve hypoplasia/atrophy, iris and optic nerve coloboma, congenital cataract, glaucoma), intellectual disability, cerebellar abnormalities, nystagmus, hypotonia, ataxia, and/or ichthyosiform skin lesions and has material basis in homozygous or compound heterozygous mutation in the SRD5A3 gene on chromosome 4q12.
Identifier: DOID:0080568
Synonyms: CDG1Q; CDG Iq; CDGIq; COLOBOMA, OCULAR, WITH ICHTHYOSIS, BRAIN MALFORMATIONS, AND ENDOCRINE ABNORMALITIES; congenital disorder of glycosylation 1q; Congenital Disorder of Glycosylation Type 1Q
Parent terms: is a congenital disorder of glycosylation type I; is a autosomal recessive disease
Evidence codes: IAGP association of genotype and phenotype

Associated genes (1):
- SRD5A3 (steroid 5 alpha-reductase 3): implicated, IAGP
